CD55
Homo sapiens, Harmonizome dataset Pathway Commons Protein-Protein Interactions

CD55 molecule, decay accelerating factor for complement (Cromer blood group). This gene encodes a glycoprotein involved in the regulation of the complement cascade. Binding of the encoded protein to complement proteins accelerates their decay, thereby disrupting the cascade and preventing damage to host cells. Antigens present on this protein constitute the Cromer blood group system (CROM). Alternative splicing results in multiple transcript variants. The predominant transcript variant encodes a membrane-bound protein, but alternatively spliced transcripts may produce soluble proteins. [provided by RefSeq, Jul 2014] (NCBI Entrez Gene Database, 1604)

Link: http://www.ncbi.nlm.nih.gov/gene/1604
Set type: interacting protein
Association: protein-protein associations from low-throughput or high-throughput protein-protein interaction data
Measurement: association by data aggregation

Genes (57):
GNAI2, JCHAIN, ZMPSTE24, P4HB, TIMM50, VTN, PLXNB2, RAB31, SLC1A5, PDIA6, HNF4A, FYN, ADGRE5, PTRH2, DSG2, LCK, LGALS3, MRPL4, S100A10, ITGB1, SYNJ2BP, CPM, FOLR1, L1CAM, ENG,
CR1, CD276, MPV17, ATP6V1E1, NDUFS7, SLC12A4, ITGA5, RAB10, DAG1, UBC, TFRC, NDUFB7, CSPG4, MAN2A1, SLC25A24, SLC2A1, CD44, TAF1, HLA-A, HNF1A, GPLD1, GAPDH, CD59, CD109, MPZL1,
CD14, GNAI3, PICALM, PTCD3, PPFIA3, PROCR, INF2
